Organism: Caenorhabditis elegans
Source: WormEnrichr library InterPro Domains 2019
Set type: genes whose proteins contain a domain or belong to a family

Genes (12):
- cyn-1 (Peptidyl-prolyl cis-trans isomerase 1)
- cyn-10 (Peptidyl-prolyl cis-trans isomerase 10)
- cyn-11 (Peptidyl-prolyl cis-trans isomerase 11)
- cyn-2 (Peptidyl-prolyl cis-trans isomerase 2)
- cyn-3 (Peptidyl-prolyl cis-trans isomerase 3)
- cyn-4 (Peptidyl-prolyl cis-trans isomerase 4)
- cyn-5 (Peptidyl-prolyl cis-trans isomerase 5)
- cyn-6 (Peptidyl-prolyl cis-trans isomerase 6)
- cyn-7 (Peptidyl-prolyl cis-trans isomerase 7)
- cyn-8 (Peptidyl-prolyl cis-trans isomerase 8)
- cyn-9 (Peptidyl-prolyl cis-trans isomerase 9)
- sig-7 (Peptidyl-prolyl cis-trans isomerase sig-7)

Gene list: Cyclophilin-type peptidyl-prolyl cis-trans isomerase domain
